vesicle fusion with Golgi apparatus
Schizosaccharomyces pombe, Gene Ontology annotations

The joining of the lipid bilayer membrane around a vesicle to the lipid bilayer membrane around the Golgi.

Identifier: GO:0048280
Parent terms: is a vesicle fusion; is a Golgi organization; part of Golgi vesicle transport
Aspect: biological process
Evidence codes: IBA biological aspect of ancestor; IEA electronic annotation

Genes annotated directly (4):
- sec22 (SNARE protein Sec22): involved in, IBA
- SPOM_SPCC61.04C (Rab GTPase-binding protein): involved in, IBA
- uso1 (ER to Golgi tether Uso1): involved in, IEA
- vti1 (SNARE protein Vti1): involved in, IBA
